# DNA Damage iModulon

Organism: Escherichia coli K-12 MG1655
Source: iModulonDB, dataset modulome
Method: independent component analysis of an RNA expression compendium
Expression variance explained: 0.26%

Member genes:
- polB (b0060): DNA polymerase II [Replication, recombination and repair]
- dinB (b0231): DNA polymerase IV [Replication, recombination and repair]
- yafN (b0232): antitoxin YafN [Cell cycle control, cell division, chromosome partitioning]
- yafO (b0233): ribosome-dependent mRNA interferase toxin YafO [Function unknown]
- yafP (b0234): putative acyltransferase with acyl-CoA N-acyltransferase domain [Transcription]
- uvrB (b0779): excision nuclease subunit B [Replication, recombination and repair]
- dinG (b0799): ATP-dependent DNA helicase DinG [Replication, recombination and repair]
- sulA (b0958): cell division inhibitor SulA [Cell cycle control, cell division, chromosome partitioning]
- dinI (b1061): DNA damage-inducible protein I [Replication, recombination and repair]
- umuD (b1183): DNA polymerase V protein UmuD [Transcription]
- umuC (b1184): DNA polymerase V catalytic protein [Replication, recombination and repair]
- ydjM (b1728): putative inner membrane protein regulated by LexA [Function unknown]
- cho (b1741): endonuclease of nucleotide excision repair [Replication, recombination and repair]
- yebF (b1847): secreted protein YebF [Function unknown]
- yebG (b1848): DNA damage-inducible protein YebG [Function unknown]
- ruvB (b1860): Holliday junction branch migration complex subunit RuvB [Replication, recombination and repair]
- ruvA (b1861): Holliday junction branch migration complex subunit RuvA [Replication, recombination and repair]
- sbmC (b2009): DNA gyrase inhibitor [Replication, recombination and repair]
- recN (b2616): DNA repair protein RecN [Replication, recombination and repair]
- recX (b2698): RecA inhibitor RecX [Function unknown]
- recA (b2699): DNA recombination/repair protein RecA [Replication, recombination and repair]
- dinD (b3645): DNA damage-inducible protein D [Function unknown]
- rmuC (b3832): putative recombination limiting protein RmuC [Function unknown]
- lexA (b4043): DNA-binding transcriptional repressor LexA [Transcription]
- dinF (b4044): DNA damage-inducible protein F [Defense mechanisms]
- uvrA (b4058): excision nuclease subunit A [Replication, recombination and repair]

Regulator: LexA
Function: SOS response to DNA damage or inhibition of DNA replication
Category: DNA Damage
Overlap with the known regulon: precision 92%, recall 41%
